Factor: Clk (Clock)
Species: Drosophila melanogaster
Database: GTRD 18.06
Method: at least one ChIP-seq meta-cluster of the factor in the promoter, -1000 to +100 bp from the transcription start site

Bound genes (1197):
5-HT2A, Aasdh, ab, Ac3, Acbp2, Acox57D-d, Acsl, Act5C, Actbeta, Adar, AdoR, AIMP1, alka, aln, Alp10, Alp9, alpha-Est5, alpha-Man-Ia, alt, amn, amon, AOX1, AOX3, ap, Aplip1,
Appl, apt, ara, aralar1, Arr1, Arr2, AspRS, asRNA:CR43480, asRNA:CR43481, asRNA:CR43629, asRNA:CR43809, asRNA:CR43885, asRNA:CR43936, asRNA:CR43959, asRNA:CR44168, asRNA:CR44181, asRNA:CR44843, asRNA:CR44866, asRNA:CR45104, asRNA:CR45108, asRNA:CR45133, asRNA:CR45136, asRNA:CR45143, asRNA:CR45163, asRNA:CR45209,
asRNA:CR45270, asRNA:CR45275, asRNA:CR45481, asRNA:CR45604, asRNA:CR45612, asRNA:CR45620, asRNA:CR45813, asRNA:CR45822, asRNA:CR45943, asRNA:CR45951, asRNA:CR45960, asRNA:CR45999, AstC-R1, asun, ATP8B, axed, b, bark, bbg, Bcat, bdg, be, betaTub97EF, bgm, Bhmt,
Bicra, bnb, bnl, boca, bol, BomBc2, BomS2, BomS3, BomS6, boss, bowl, brp, bru3, btd, btsz, bun, Bx, by, C15, C3G, Ca-alpha1T, CAH1, Calx, CAP, caps,
capu, caup, Cbs, CCHa2-R, CG10089, CG10175, CG10337, CG10341, CG10345, CG10513, CG10650, CG10911, CG11068, CG11241, CG11269, CG11356, CG11417, CG11425, CG11438, CG11454, CG11537, CG11594, CG11596, CG11655, CG11741,
CG11790, CG11878, CG11961, CG11980, CG12024, CG12104, CG12121, CG1213, CG12177, CG12290, CG12374, CG12402, CG12499, CG12520, CG12535, CG12605, CG1271, CG12725, CG12744, CG12773, CG12817, CG12909, CG12910, CG12912, CG12963,
CG12992, CG13101, CG13168, CG13185, CG13229, CG13252, CG13293, CG13321, CG13323, CG13360, CG13511, CG13654, CG13813, CG13894, CG13912, CG13921, CG13928, CG13937, CG13954, CG14042, CG14053, CG14082, CG14186, CG14210, CG14280,
CG14401, CG14495, CG14535, CG14591, CG14629, CG14668, CG14742, CG14823, CG14855, CG14879, CG15071, CG15093, CG15096, CG15117, CG15152, CG15255, CG15312, CG15465, CG15533, CG15536, CG15545, CG1572, CG15865, CG15879, CG15894,
CG1628, CG16756, CG16779, CG16824, CG17036, CG17108, CG17193, CG17261, CG17378, CG17570, CG17593, CG17739, CG17928, CG18135, CG18170, CG18265, CG18336, CG18659, CG18748, CG1927, CG1946, CG2017, CG2082, CG2121, CG2211,
CG2218, CG2225, CG2641, CG2681, CG2765, CG2841, CG30010, CG30015, CG30089, CG30159, CG30269, CG30273, CG30334, CG30340, CG30357, CG30411, CG31036, CG31098, CG31102, CG31103, CG31221, CG31259, CG31323, CG31431, CG31436,
CG31523, CG31688, CG31689, CG31704, CG31706, CG31710, CG31743, CG31760, CG31778, CG31886, CG31974, CG31975, CG31999, CG32017, CG32052, CG32085, CG32225, CG32259, CG32264, CG32301, CG32333, CG32369, CG32512, CG32591, CG32669,
CG32687, CG32695, CG32751, CG32795, CG33080, CG33090, CG33143, CG33144, CG33181, CG33268, CG33296, CG33301, CG33307, CG3335, CG33453, CG3348, CG33511, CG33791, CG33998, CG34005, CG34025, CG34039, CG34107, CG34112, CG34134,
CG34155, CG34162, CG34212, CG34232, CG34288, CG34330, CG34342, CG34370, CG34376, CG34396, CG34417, CG34432, CG34459, CG3597, CG3625, CG3626, CG3734, CG3739, CG3788, CG3829, CG3842, CG3902, CG3927, CG4168, CG4199,
CG42238, CG42249, CG42268, CG42336, CG42337, CG42369, CG42395, CG42450, CG42526, CG42637, CG42673, CG42748, CG42764, CG42795, CG4293, CG4301, CG43051, CG43058, CG43078, CG43102, CG43121, CG4318, CG43219, CG4332, CG43693,
CG4374, CG43788, CG43845, CG43867, CG43894, CG44195, CG44286, CG4496, CG45002, CG45263, CG4607, CG46301, CG46307, CG46310, CG46315, CG46317, CG4716, CG4752, CG4766, CG5004, CG5065, CG5114, CG5151, CG5246, CG5254,
CG5255, CG5335, CG5377, CG5535, CG5541, CG5644, CG5758, CG5767, CG5835, CG5853, CG5953, CG5958, CG5989, CG6067, CG6184, CG6231, CG6295, CG6310, CG6329, CG6424, CG6428, CG6470, CG6656, CG6707, CG6839,
CG6867, CG6870, CG6928, CG7142, CG7255, CG7365, CG7368, CG7378, CG7384, CG7460, CG7497, CG7720, CG7888, CG7974, CG7990, CG7991, CG8026, CG8034, CG8051, CG8160, CG8301, CG8531, CG8661, CG8745, CG8813,
CG8870, CG8910, CG8916, CG9016, CG9030, CG9119, CG9331, CG9394, CG9498, CG9547, CG9555, CG9631, CG9717, CG9760, CG9806, CG9837, chas, Chd64, chinmo, chn, chp, Chs2, Chsy, Cipc, ClC-a,
Cln3, cnc, CngB, CNT2, Cnx14D, Col4a1, comm3, Coop, Corin, Corp, Cpn, cpo, Cpr, cpx, CR46027, Cralbp, cry, CtBP, Cth, ctrip, cu, cuff, Culd, cwo, Cyp12a4,
Cyp28d1, Cyp317a1, Cyp4d20, Cyp4s3, Cyp6a2, Cyp6t1, Cyp6v1, Cyt-b5-r, dac, dap, dati, daw, dcma, ddbt, Dic1, DIP-eta, Dis3, DMAP1, dmrt99B, dnc, Doc3, DopEcR, Dp, Dp1, dpr1,
dpr10, dpr13, dpr4, dpr6, dpr8, dpr9, dpy, Dred, Drep3, dsd, Dso1, Dso2, dsx, Dus2, dy, Dys, dysc, E(spl)m3-HLH, E(spl)m7-HLH, E(spl)mbeta-HLH, E23, Eaat2, Eglp4, egr, Eip63F-1,
emp, Ent2, esn, Est-Q, eve, exex, ey, eya, eys, f-cup, Fancl, Fas2, FBgn0001981, FBgn0004364, FBgn0021818, FBgn0026370, FBgn0033075, FBgn0040237, FBgn0040813, FBgn0050497, FBgn0051235, FBgn0086047, FBgn0086080, FBgn0086081, FBgn0259822,
FBgn0263131, FBgn0266526, FBgn0285962, fbl, fdl, Fic, fid, Fie, Fife, fig, Fili, Flad1, Flo2, Fmo-2, fne, fog, for, fray, frtz, fru, Fsn, fus, futsch, fz2, fz3,
Galphai, Galphao, Galphaq, GAPsec, Gar1, Gart, GATAe, Gbs-70E, Gbs-76A, Gdap2, Gdh, GEFmeso, Gga, Ggamma30A, gish, Gk2, Gld, Gli, GLS, GlyT, Gmap, Gnmt, Gnpnat, goe, gol,
Gp150, Gpo1, Gr64a, grh, GstD1, GstE1, GstE10, GstT3, GstT4, GstZ2, Gyc76C, Hacd1, hbt, HDAC4, Hdc, hebe, Hecw, Hem, Hers, Hibch, hid, HisRS, HisT, Hk, HLH54F,
HmgZ, Hmx, Hnf4, hng3, hoe1, hoe2, Hph, Hr3, Hr38, hrg, hry, Hs3st-A, Hsc70-4, Hsc70-5, Hsp67Ba, htl, hwt, Hydr1, igl, IleRS, Ilp6, imd, Imp, ImpL2, inaC,
inaD, inaF-B, inaF-D, INPP5E, Inx2, IP3K1, Ipk1, Ir56d, Irk1, Irk2, IRSp53, Itgbn, jar, Jhbp2, jing, Jon99Cii, jus, Kank, kappaTry, KCNQ, Keap1, kek2, kek4, Kif3C, kirre,
klu, koi, KrT95D, Ktl, kuz, l(1)G0196, l(2)k01209, l(3)05822, l(3)neo38, lama, larp, lbe, lbl, ldd, Ldh, lectin-24A, lectin-46Cb, LeuRS, Lfg, Lgr4, Liprin-gamma, Lmx1a, lncRNA:CR31840, lncRNA:CR32553, lncRNA:CR32636,
lncRNA:CR43174, lncRNA:CR43270, lncRNA:CR43423, lncRNA:CR43493, lncRNA:CR43605, lncRNA:CR43611, lncRNA:CR43644, lncRNA:CR43650, lncRNA:CR43685, lncRNA:CR43700, lncRNA:CR43704, lncRNA:CR43821, lncRNA:CR43837, lncRNA:CR43857, lncRNA:CR43879, lncRNA:CR43883, lncRNA:CR43937, lncRNA:CR43945, lncRNA:CR44023, lncRNA:CR44032, lncRNA:CR44051, lncRNA:CR44133, lncRNA:CR44148, lncRNA:CR44164, lncRNA:CR44178,
lncRNA:CR44188, lncRNA:CR44206, lncRNA:CR44220, lncRNA:CR44260, lncRNA:CR44301, lncRNA:CR44315, lncRNA:CR44334, lncRNA:CR44343, lncRNA:CR44366, lncRNA:CR44444, lncRNA:CR44469, lncRNA:CR44498, lncRNA:CR44499, lncRNA:CR44525, lncRNA:CR44526, lncRNA:CR44528, lncRNA:CR44567, lncRNA:CR44618, lncRNA:CR44620, lncRNA:CR44632, lncRNA:CR44645, lncRNA:CR44676, lncRNA:CR44679, lncRNA:CR44707, lncRNA:CR44713,
lncRNA:CR44743, lncRNA:CR44756, lncRNA:CR44757, lncRNA:CR44758, lncRNA:CR44773, lncRNA:CR44810, lncRNA:CR44825, lncRNA:CR44831, lncRNA:CR44854, lncRNA:CR44938, lncRNA:CR44946, lncRNA:CR44965, lncRNA:CR45166, lncRNA:CR45183, lncRNA:CR45196, lncRNA:CR45262, lncRNA:CR45267, lncRNA:CR45269, lncRNA:CR45291, lncRNA:CR45297, lncRNA:CR45313, lncRNA:CR45325, lncRNA:CR45352, lncRNA:CR45354, lncRNA:CR45382,
lncRNA:CR45401, lncRNA:CR45418, lncRNA:CR45422, lncRNA:CR45433, lncRNA:CR45541, lncRNA:CR45542, lncRNA:CR45634, lncRNA:CR45641, lncRNA:CR45647, lncRNA:CR45668, lncRNA:CR45674, lncRNA:CR45677, lncRNA:CR45717, lncRNA:CR45793, lncRNA:CR45916, lncRNA:CR45949, lncRNA:CR46003, lncRNA:CR46006, lncRNA:CR46075, lncRNA:CR46229, lncRNA:CR46231, lncRNA:CR46249, lncRNA:CR9162, lobo, Lpin,
LpR1, lqf, LRR, LysX, M6, M7BP, mab-21, Mad, Manf, mats, Mct1, Mdr49, mdu, Mec2, mei-S332, Mekk1, MESR3, MFS14, MFS3, MFS9, Miox, mir-13a, mir-13b-1, mir-14, mir-210,
mir-252, mir-287, mir-2c, mir-303, mir-314, mir-4913, mir-4956, mir-4962, mir-4975, mir-8, mir-9377, mir-966, mir-982, mir-990, Mitf, Mks1, Mmp2, mnd, Mnr, Mob2, Mocs1, Moe, Mondo, Mp, Mrp5,
mRpS17, Msp300, mspo, Msr-110, mtd, Mthfs, mthl10, mthl3, Mtmr6, MtnC, MtnD, MtnE, MTPAP, Mtr4, mub, Muc68D, Myo28B1, Myo61F, Nacalpha, nAChRalpha5, Nadk1a, Naglu, Ncc69, Ndae1, Nemp,
Nep6, Nepl19, Nepl20, NfI, Nhe2, ninaA, ninaB, ninaC, ninaE, Nlg2, Nmdar1, Nop56, Nop60B, norpA, Nos, Nost, Npc2e, Npc2g, nrm, nrv2, Nrx-1, Ntan1, Nubp2, nuf, nvy,
Oatp30B, Oatp33Ea, Oatp58Da, Obp19c, Obp19d, Obp69a, Obp99a, Obsc, Octalpha2R, ome, onecut, Or63a, Or88a, Orct, Orct2, OtopLa, otu, ovm, oys, P5CDh1, Paics, PAN2, Papss, Pcyt1, Pcyt2,
Pde1c, Pde8, pdgy, Pdp1, Pdzd8, per, Pex7, Pfas, Pfrx, Pgant2, Pgant9, ph-p, PH4alphaPV, Phae1, pHCl-1, phu, Picot, Pif1A, Pif1B, PIG-Wb, Pino, PIP5K59B, PIP82, Pka-R1, Pkn,
pnt, Polr1D, Pop4, porin, Pph13, prage, Prat2, prom, Prosap, Prx6c, ps, pst, Ptp36E, Ptpmeg2, Ptth, Ptx1, pug, pum, Pura, pyd, qtc, r, Rab26, Rab3, Rab3-GEF,
Rab32, Rab6, Rap2l, RapGAP1, raw, Rbp, Rbp6, Rbp9, rdgA, rdgB, rdgC, red, Reph, repo, retn, rg, Rgk1, Rgk3, Rgl, Rh6, RhoGAP18B, RhoGEF3, rictor, rn, RNaseZ,
robo2, rost, Rpi, RpL26, Rpn8, Rrp5, rsh, Rtf1, rtp, ru, ry, RyR, S6KL, salto, Sardh, SCaMC, SCAP, Sclp, Scp2, Scr, scramb1, scrt, sdt, Sema2b, Sema5c,
sesB, Sfp33A3, sgg, Sgs1, Sh, Shab, shakB, Shaw, shd, shep, sick, side-VI, Sidpn, sif, sim, sima, sina, sit, SK, Sk1, slam, SLC22A, slgA, SLO2, Slob,
slp2, smash, smp-30, SmydA-3, SmydA-8, sncRNA:157, SNF4Agamma, snoRNA:Psi18S-1347a, snoRNA:Psi18S-1347b, snoRNA:Psi18S-301, snRNA:U2:34ABb, snRNA:U4:39B, snRNA:U5:35D, snu, so, sob, Sobp, Sodh1, Sox102F, Sox21b, SP1029, SP1173, SP2353, SP555, SPE,
sphe, Spn, SPoCk, Src42A, srp, Srpk79D, Srrm234, ss, Ssk, ssp6, Stacl, stan, stnA, stnB, Strica, Strn-Mlck, stum, sug, Svil, Syn2, Sytalpha, t, tadr, Taf12L, tank,
Tat, Tbh, Tdh, Teh3, tei, Ten-a, Tet, TfIIEbeta, Tg, Thor, ths, Tig, tim, Tim17a2, Timp, tipE, TkR99D, tkv, tmod, toe, tous, toy, Tpr2, Tpst, Traf-like,
Treh, trh, Trim9, trio, TrissinR, Trmt6, tRNA:Ala-AGC-2-3, tRNA:Arg-TCG-2-2, tRNA:Arg-TCG-4-1, tRNA:Glu-CTC-3-1, tRNA:Glu-CTC-3-2, tRNA:Gly-GCC-1-2, tRNA:Gly-GCC-1-4, tRNA:Ile-AAT-2-1Psi, tRNA:Leu-CAG-1-1, tRNA:Pro-CGG-2-1, tRNA:Pro-TGG-1-2, tRNA:Tyr-GTA-1-4, tRNA:Tyr-GTA-1-5, tRNA:Val-TAC-1-1, trp, trpl, Tsp, Tsp29Fb, Tsp2A,
Tsp42Ea, Tsp5D, Tsp86D, TTLL6A, Tusp, tutl, TyrR, UbcE2H, Ugt301D1, Ugt303B3, Ugt35C1, Ugt37D1, UK114, unc-13, unc-13-4A, unc80, Usp8, veil, vg, Vha68-2, VhaAC45RP, VhaM9.7-c, vig, vkg, Vm26Ac,
Vps13, vri, w, wcd, wdp, wech, whd, wtrw, wwk, X11Lbeta, Xport-A, Xport-B, Xrp1, Yp1, Zasp52, zfh1, zfh2, Zip99C, ZnT35C, ZnT41F, ZnT63C, zyd
